Regulon: ANL2 binding targets
Species: Arabidopsis thaliana
Database: Plant Cistrome DAP-seq (O'Malley et al. 2016)
Family: HB
Product: Homeobox-leucine zipper family protein / lipid-binding START domain-containing protein
GEO sample: GSM1925324
Assay: DAP-seq on PCR-amplified, unmethylated leaf genomic DNA
Peaks: 531
Target rule: peak summit from 1,000 bp upstream to 200 bp downstream of the gene start

Genes with a peak near their start (182):
EMB3114 POK1 AT5G05240 MYB5 AT1G18290 LHT1 MYB55 TRM21 AT3G49900 AT5G22270 AT4G38670 ICDH AT5G49390 AT1G68270 CRK37 AT5G13780 AT3G59680 AT5G41761 AT3G60647 AT5G59100 AT2G01020 AT3G01930 AT4G29590 AT2G29360 AT1G67780
MBD11 BCAT3 AT5G16230 AT3G16970 AT3G13000 AT5G02890 AT5G45670 PSBTN AT4G21060 AT2G03980 AT1G64840 AT3G60650 LBD8 AT4G16220 KT1 TMM AT1G51830 AT1G19835 AT2G08986 AT5G49170 AT2G41810 AT5G35605 AT2G32360 UGT84B2 AT2G01021
AT5G46670 AT5G11240 AT1G49730 AT4G39170 AT5G16235 AT2G33490 AT1G50630 PRSL1 TTL3 AT2G13690 MAPKKK19 AT5G38940 PAL4 XCT AT1G68620 IQD29 AT1G79150 MAPKKK7 AT3G42550 AT2G11852 AT4G02120 AT1G72240 AT3G53550 AT1G35614 ALDH3F1
AT1G14180 AT1G14460 AT2G41590 AT5G37620 EPF1 AT4G05140 AT3G13760 RGP2 AT2G01023 AT3G58240 AT2G21300 FH4 AT5G47480 BGAL9 AT5G39080 AT1G77700 PP2C74 SHB AT1G61065 AT1G76620 AT1G79170 AT2G13150 PGL34 AT5G61560 AT3G60420
AGL48 AT5G14210 AT3G29152 AT3G56590 CBSX4 AT5G66440 AT1G58265 UGT84A1 AT1G69420 MYB34 SFGH AT1G01830 AT5G66590 AT1G23100 MYB117 AT5G02650 RLP21 AT4G18970 XXT3 AT2G32820 ABCG23 AT5G47890 DPBF2 AT3G42970 AT1G52155
AT3G45940 LPPepsilon2 AT1G79160 HHP4 RGTA2 CDS5 AT1G14470 AT5G53100 AT1G26773 AT5G27606 AT5G51770 AT1G01840 UBC31 AT2G02780 ALMT9 AT4G12580 MYB76 BCA4 AT2G01010 AT5G49990 AT2G33509 AT1G73200 ATML1 MIR822 AT3G61947
ABCC14 AT1G64830 AT5G41071 CR4 AT3G06090 GPDHC1 GAUT15 AT3G24460 AT4G29600 AT4G19220 AS1 AT3G55566 PFN2 PAS1 AT5G06560 RAT5 FBA6 AT1G77525 AT2G39870 AT3G55390 GolS5 AT3G14960 CRK11 AT4G08967 SBT1.3
AT1G51805 AT1G16500 AT1G78060 AT1G14390 RKD4 CLE8 AT5G16240
